Relations of Homo sapiens TMEM74B in MSigDB transcription factor motif sets, through Pathway Commons

TMEM74B has its expression controlled by LEF1; MAZ; POU1F1; STAT5A; STAT5B.